Organism: Homo sapiens
Source: Harmonizome dataset GO Biological Process Annotations
Set type: biological process
Association: gene-biological process associations from curated gene annotations
Measurement: association by literature curation

Genes (12):
ABAT, ADRA1B, CDK5, CRHR1, DRD1, DRD2, DRD3, DRD4, HOMER1, HOMER2, HTR2A, SNCA

Gene list: behavioral response to cocaine
Any process that results in a change in the behavior of an organism as a result of a cocaine stimulus. (Gene Ontology, GO_0048148)
Link: http://amigo.geneontology.org/amigo/term/GO:0048148
